Organism: Caenorhabditis elegans
Source: WormEnrichr library RNAi Phenotypes WormBase 2018
Set type: genes associated with a phenotype

Genes (45):
T01C3.11, T07A9.14, akt-1, rps-14, glp-1, rps-18, rps-21, rps-29, ins-17, gsk-3, rps-23, akt-2, rps-5, rps-27, rps-16, atp-2, nasp-1, rps-7, rps-13, spg-7, rps-26, rps-17, rps-11, ins-7, rps-24,
rps-9, wdr-23, rps-19, vhp-1, rps-15, cdc-25.1, aqp-1, nol-6, srf-3, abl-1, Y47G6A.15, rps-8, ain-1, rps-10, unc-64, rps-15A, rps-3A, rps-2, hsf-1, gly-14

Set: pathogen resistance increased WBPhenotype:0001014
